# NATEGLINIDE

Organism: Homo sapiens
Source: DGIdb

Targets (9):
- KCNJ1 (potassium inwardly rectifying channel subfamily J member 1): TEND
- CALCA (calcitonin related polypeptide alpha): TTD
- CYP1A2 (cytochrome P450 family 1 subfamily A member 2): DTC
- CYP2C19 (cytochrome P450 family 2 subfamily C member 19): DTC
- CYP2D6 (cytochrome P450 family 2 subfamily D member 6 (gene/pseudogene)): DTC
- CYP3A4 (cytochrome P450 family 3 subfamily A member 4): DTC, PharmGKB
- ABCC8 (ATP binding cassette subfamily C member 8): blocker; ChEMBL, TdgClinicalTrial
- KCNJ11 (potassium inwardly rectifying channel subfamily J member 11): blocker; ChEMBL, TEND
- CYP2C9 (cytochrome P450 family 2 subfamily C member 9): DTC, PharmGKB
